# LIPF

Organism: Homo sapiens
Source: Harmonizome dataset Pathway Commons Protein-Protein Interactions
Set type: interacting protein
Association: protein-protein associations from low-throughput or high-throughput protein-protein interaction data
Measurement: association by data aggregation

lipase, gastric. This gene encodes gastric lipase, an enzyme involved in the digestion of dietary triglycerides in the gastrointestinal tract, and responsible for 30% of fat digestion processes occurring in human. It is secreted by gastric chief cells in the fundic mucosa of the stomach, and it hydrolyzes the ester bonds of triglycerides under acidic pH conditions. The gene is a member of a conserved gene family of lipases that play distinct roles in neutral lipid metabolism. Several transcript variants encoding different isoforms have been found for this gene. [provided by RefSeq, Nov 2010] (NCBI Entrez Gene Database, 8513)

Genes (3):
CLPS PSEN2 ATP4A

Link: http://www.ncbi.nlm.nih.gov/gene/8513
